GO term: phagocytic vesicle membrane
Species: Caenorhabditis elegans
Database: Gene Ontology annotations
Description: The lipid bilayer surrounding a phagocytic vesicle.
Identifier: GO:0030670
Synonyms: phagosome membrane
Parent terms: is a endocytic vesicle membrane; part of phagocytic vesicle
Aspect: cellular component
Evidence codes: IBA biological aspect of ancestor; IDA direct assay; IEA electronic annotation

Genes annotated directly (3):
- bus-6 (Phosphatidylinositol-4,5-bisphosphate 4-phosphatase): is active in, IBA
- ced-1 (Cell death abnormality protein 1): located in, IDA PMID:16740477; IEA
- rab-7 (Ras-related protein Rab-7a): located in, IDA PMID:18351800

Genes annotated directly: located in, IEA (9):
lgg-1, ocrl-1, dyn-1, ina-1, piki-1, rab-19, lst-4, epg-5, atg-18
